sppl2a
Homo sapiens, Harmonizome dataset GeneRIF Biological Term Annotations

signal peptide peptidase like 2A. This gene encodes a member of the GXGD family of aspartic proteases, which are transmembrane proteins with two conserved catalytic motifs localized within the membrane-spanning regions, as well as a member of the signal peptide peptidase-like protease (SPPL) family. This protein is expressed in all major adult human tissues and localizes to late endosomal compartments and lysosomal membranes. A pseudogene of this gene also lies on chromosome 15. [provided by RefSeq, Feb 2012] (NCBI Entrez Gene Database, 84888)

Set type: biological term
Association: gene-biological term associations from literature-supported statements describing functions of genes
Measurement: association by literature curation

Genes (10):
- ITM2B (integral membrane protein 2B)
- SPPL2B (signal peptide peptidase like 2B)
- SPPL2C (signal peptide peptidase like 2C)
- SPPL2A (signal peptide peptidase like 2A)
- FASLG (Fas ligand)
- HM13 (histocompatibility minor 13)
- SPPL3 (signal peptide peptidase like 3)
- TMEM106B (transmembrane protein 106B)
- ADAM10 (ADAM metallopeptidase domain 10)
- CD74 (CD74 molecule)
